Organism: Homo sapiens
Source: Harmonizome dataset TISSUES Text-mining Tissue Protein Expression Evidence Scores
Set type: tissue
Association: protein-tissue associations from automated text-mining of biomedical literature
Measurement: association by text-mining

Genes (29):
LHB GPR151 FOS ZC3H12D SULT4A1 OXT CHAT OPRM1 TAC1 CA13 PENK SOD3 PORCN KLHL27 ACKR5 FGFR4 OPRL1 AVP MARCKS HTR1A SPG7 SLC6A7 MMP10 GAD2 BCS1L
NTS NPS GRM2 PNOC

Gene set: lateral habenular nucleus
The more dispersed of the two nerve cell groups situated deep to the habenular trigone; it receives fibers from the stria medullaris thalami and projects to the raphe nuclei, reticular formation of mesencephalon, pars compacta of substantia nigra, and hypothalamus and basal forebrain. (BRENDA Tissue and Enzyme Source Ontology, BTO_0002699)
